Organism: Homo sapiens
Source: DisGeNET, all sources
Class: Disease or Syndrome

Score 0.3 or more (1):
- PLAT (plasminogen activator, tissue type)

Score 0.1 to 0.3 (1):
- AIF1 (allograft inflammatory factor 1)

Score below 0.1, mostly text-mined (28):
CSF2, LAMC2, GFAP, AQP4, IFNG, MOG, TNF, CARD9, CAT, CD40LG, CSNK2A1, ENO2, IGF2R, IL6, IL10, MAPT, MT-CYB, PTX3, PLAAT4, PPIG, CXCL13, SIRT1, RIGI, TLR8, ROBO3,
SLC9B1, IFNL3, OCLN

Disease: Meningoencephalitis
UMLS: C0025309
